Organism: Homo sapiens
Source: DisGeNET, all sources
Class: Finding

Score 0.1 to 0.3 (6):
- ATRX (ATRX chromatin remodeler)
- DAXX (death domain associated protein)
- SDHD (succinate dehydrogenase complex subunit D)
- SLC29A3 (solute carrier family 29 member 3)
- WNT10A (Wnt family member 10A)
- ARX (aristaless related homeobox)

Disease: Facial telangiectasia
UMLS: C0858684
